Gene list: positive regulation of protein phosphorylation (GO:0001934)
Species: Drosophila melanogaster
Database: FlyEnrichr library GO Biological Process GeneRIF Predicted zscore
Set type: genes predicted for the term from their co-expression with genes already linked to it

Genes (58):
- Fas3 (Fasciclin 3)
- Delta (delta)
- 18w (18 wheeler)
- Mi-2 (Mi-2)
- S (Star)
- ds (dachsous)
- pon (partner of numb)
- jing (jing)
- trn (tartan)
- Cep135 (Centrosomal protein 135kDa)
- bowl (brother of odd with entrails limited)
- grh (grainy head)
- fz2 (frizzled 2)
- Inx3 (Innexin 3)
- rump (rumpelstiltskin)
- Top2 (Topoisomerase 2)
- nkd (naked cuticle)
- Btk (Bruton tyrosine kinase)
- pzg (putzig)
- DCP2 (Decapping protein 2)
- sdk (sidekick)
- Nrx-IV (Neurexin IV)
- dlp (dally-like)
- jumu (jumeau)
- tkv (thickveins)
- Dlish (Dachs ligand with SH3s)
- klar (klarsicht)
- ft (fat)
- PlexB (Plexin B)
- shg (shotgun)
- ci (cubitus interruptus)
- drl (derailed)
- Ino80 (INO80 complex subunit)
- fj (four-jointed)
- N (Notch)
- Psi (P-element somatic inhibitor)
- CtBP (C-terminal Binding Protein)
- PlexA (Plexin A)
- sinu (sinuous)
- wg (wingless)
- Wnt5 (Wnt oncogene analog 5)
- gukh (GUK-holder)
- psq (pipsqueak)
- uif (uninflatable)
- kug (kugelei)
- robo2 (roundabout 2)
- ec (echinus)
- ihog (interference hedgehog)
- enok (enoki mushroom)
- XNP (XNP)
- pod1 (pod1 coronin)
- Chro (Chromator)
- ptc (patched)
- Spt6 (Spt6)
- Tollo (tollo)
- Inx2 (Innexin 2)
- ed (echinoid)
- ogre (optic ganglion reduced)
